Pathway: Trifunctional Protein Deficiency
Species: Rattus norvegicus
Database: SMPDB, Enrichment Map gene sets
Identifier: SMP0000545
Note: members projected from human orthologs

Genes (14):
Acaa2, Acadl, Acadm, Acads, Acadsb, Acadvl, Acat1, Acsl1, Cpt1a, Cpt2, Echs1, Gcdh, Hadha, Hadhb
